# Human adenovirus 11+34 E4 ORF3 protein (gene: E4)

Organism: Homo sapiens
Source: Enrichr library Virus-Host PPI P-HIPSTer 2020
Set type: human proteins that interact, or are predicted to interact, with a virus or viral protein
Resource: http://phipster.org/

Genes (15):
APP, B2M, CD8A, ELAVL1, FN1, GRB2, PFAS, PSMD4, SIRT1, SQSTM1, SRC, STAT1, STAT3, VCAM1, VCP
